Lysinuric Protein Intolerance (LPI)
Rattus norvegicus, SMPDB, Enrichment Map gene sets

Identifier: SMP0000585
Note: members projected from human orthologs

Genes (29):
- Slc3a1 (solute carrier family 3 member 1)
- Atp1b2 (ATPase Na+/K+ transporting subunit beta 2)
- Atp1a1 (ATPase Na+/K+ transporting subunit alpha 1)
- Slc22a6 (solute carrier family 22 member 6)
- Slc7a5 (solute carrier family 7 member 5)
- Slc14a2 (solute carrier family 14 member 2)
- Atp1a3 (ATPase Na+/K+ transporting subunit alpha 3)
- Slc12a3 (solute carrier family 12 member 3)
- Atp1b1 (ATPase Na+/K+ transporting subunit beta 1)
- Slc7a6 (solute carrier family 7 member 6)
- Slc38a4 (solute carrier family 38, member 4)
- Slc7a7 (solute carrier family 7 member 7)
- Slc3a2 (solute carrier family 3 member 2)
- Clcnkb (chloride voltage-gated channel Kb)
- Slc7a8 (solute carrier family 7 member 8)
- Scnn1g (sodium channel epithelial 1 subunit gamma)
- Slc1a1 (solute carrier family 1 member 1)
- Fxyd2 (FXYD domain-containing ion transport regulator 2)
- Nr3c2 (nuclear receptor subfamily 3, group C, member 2)
- Scnn1a (sodium channel epithelial 1 subunit alpha)
- Atp1b3 (ATPase Na+/K+ transporting subunit beta 3)
- Scnn1b (sodium channel epithelial 1 subunit beta)
- Slc7a9 (solute carrier family 7 member 9)
- Atp1a4 (ATPase Na+/K+ transporting subunit alpha 4)
- Slc6a20a (solute carrier family 6 member 20a)
- Atp1a2 (ATPase Na+/K+ transporting subunit alpha 2)
- Slc12a6 (solute carrier family 12, member 6)
- Slc22a2 (solute carrier family 22 member 2)
- Slc12a1 (solute carrier family 12 member 1)
